Organism: Homo sapiens
Source: miEAA, NPInter mature

microRNAs (3):
- hsa-miR-182-3p
- hsa-miR-96-5p
- hsa-miR-1271-3p

microRNA set: ZNHIT1
